Organism: Homo sapiens
Source: Harmonizome dataset HMDB Metabolites of Enzymes
Set type: metabolite
Association: protein-metabolite associations by manual literature curation
Measurement: association by literature curation

Genes (108):
AGK, AKAP13, ARAF, ARHGAP29, ARHGAP45, ARHGEF2, ARHGEF28, AWAT1, AWAT2, BRAF, CDC42BPA, CDC42BPB, CDC42BPG, CDIPT, CDS1, CDS2, CEL, CHPT1, CIT, DAGLA, DAGLB, DEF8, DGAT1, DGAT2, DGAT2L6,
DGKA, DGKB, DGKD, DGKE, DGKG, DGKH, DGKI, DGKK, DGKQ, GAL3ST1, GMIP, KSR1, KSR2, LIPC, LIPE, LIPF, LIPG, LPL, MOGAT1, MOGAT2, MOGAT3, MYO9B, PCYT1A, PGS1, PITPNM1,
PLCB1, PLCB2, PLCB3, PLCB4, PLCD1, PLCD3, PLCD4, PLCE1, PLCG1, PLCG2, PLCH1, PLCH2, PLCZ1, PLEKHM1, PLEKHM3, PLPP1, PLPP2, PLPP3, PNLIP, PNLIPRP1, PNLIPRP2, PNLIPRP3, PNPLA2, PNPLA3, PNPLA4,
PRKCA, PRKCB, PRKCD, PRKCE, PRKCG, PRKCH, PRKCI, PRKCQ, PRKCZ, PRKD1, PRKD2, PRKD3, RAF1, RAPGEF2, RASGRP1, RASGRP2, RASGRP4, RASSF1, ROCK1, ROCK2, SGMS1, SGMS2, SLC27A1, STAC3, TNS2,
TRPC3, TRPC6, TRPC7, UNC13A, UNC13B, UNC13C, VAV2, VAV3

Set: DG(22:0/0:0/20:4n3)
Link: http://www.hmdb.ca/metabolites/HMDB56107
